Compound: PD137137
Species: Homo sapiens
Database: Probes & Drugs

Targets (4):
- JAK3 (Janus kinase 3): cellular pActivity 5.42
- EGFR (epidermal growth factor receptor): covalent; biochemical pActivity 7.44; cellular pActivity 7.36
- ERBB2 (erb-b2 receptor tyrosine kinase 2): covalent; biochemical pActivity 7.52; cellular pActivity 7.52
- ERBB4 (erb-b2 receptor tyrosine kinase 4): covalent; biochemical pActivity 7.96; cellular pActivity 7.96
